# GO0045667 regulation of osteoblast differentiation

Organism: Mus musculus
Source: miEAA, miRWalk GO mature

microRNAs (23):
- mmu-miR-205-5p
- mmu-miR-218-5p
- mmu-mir-137
- mmu-miR-135a-5p
- mmu-miR-133a-3p
- mmu-miR-23a-3p
- mmu-miR-200a-3p
- mmu-miR-211-5p
- mmu-miR-425-5p
- mmu-miR-2861
- mmu-miR-15a-5p
- mmu-miR-204-5p
- mmu-miR-34c-5p
- mmu-miR-30e-5p
- mmu-miR-26a-5p
- mmu-miR-362-5p
- mmu-miR-9-5p
- mmu-miR-217-5p
- mmu-miR-338-3p
- mmu-miR-340-5p
- mmu-miR-324-3p
- mmu-miR-136-5p
- mmu-miR-30c-5p
